Organism: Homo sapiens
Source: miEAA, GO Annotations indirect mature

microRNAs (117):
- hsa-miR-3936
- hsa-miR-4728-5p
- hsa-miR-338-3p
- hsa-miR-3912-3p
- hsa-miR-4510
- hsa-miR-6089
- hsa-miR-4487
- hsa-miR-6798-5p
- hsa-miR-3160-3p
- hsa-miR-6825-5p
- hsa-miR-181b-5p
- hsa-miR-6889-5p
- hsa-miR-548f-5p
- hsa-miR-6516-5p
- hsa-miR-4632-3p
- hsa-miR-4295
- hsa-miR-548g-5p
- hsa-miR-1247-3p
- hsa-miR-5702
- hsa-miR-1207-5p
- hsa-miR-15a-5p
- hsa-miR-6797-5p
- hsa-miR-6133
- hsa-miR-181c-5p
- hsa-miR-3179
- hsa-miR-526b-5p
- hsa-miR-6816-5p
- hsa-miR-6770-3p
- hsa-miR-4281
- hsa-miR-149-3p
- hsa-miR-6752-3p
- hsa-miR-6086
- hsa-miR-3666
- hsa-miR-6127
- hsa-miR-6783-5p
- hsa-miR-1910-3p
- hsa-miR-6785-5p
- hsa-miR-548aw
- hsa-miR-3173-5p
- hsa-miR-6799-3p
- hsa-miR-454-3p
- hsa-miR-6830-5p
- hsa-miR-548aj-5p
- hsa-miR-3714
- hsa-miR-6876-5p
- hsa-miR-4290
- hsa-miR-16-5p
- hsa-miR-6130
- hsa-miR-130a-3p
- hsa-miR-19b-3p
- hsa-miR-8072
- hsa-miR-885-3p
- hsa-miR-6755-5p
- hsa-miR-7150
- hsa-miR-551b-5p
- hsa-miR-424-5p
- hsa-miR-181a-5p
- hsa-miR-4650-5p
- hsa-miR-142-3p
- hsa-miR-3180-3p
- hsa-miR-4496
- hsa-miR-2276-5p
- hsa-miR-455-3p
- hsa-miR-4467
- hsa-miR-4530
- hsa-miR-3960
- hsa-miR-4707-3p
- hsa-miR-6511a-5p
- hsa-miR-1249-5p
- hsa-miR-3065-3p
- hsa-miR-106b-5p
- hsa-miR-6883-5p
- hsa-miR-7108-3p
- hsa-miR-4763-3p
- hsa-miR-130b-3p
- hsa-miR-4476
- hsa-miR-155-5p
- hsa-miR-500b-3p
- hsa-miR-4635
- hsa-miR-6129
- hsa-miR-937-5p
- hsa-miR-3200-3p
- hsa-miR-4671-3p
- hsa-miR-195-5p
- hsa-miR-5587-3p
- hsa-miR-15b-5p
- hsa-miR-301a-3p
- hsa-miR-1468-3p
- hsa-miR-615-5p
- hsa-miR-19a-3p
- hsa-miR-497-5p
- hsa-miR-4708-3p
- hsa-miR-3202
- hsa-miR-124-3p
- hsa-miR-30a-5p
- hsa-miR-6090
- hsa-miR-1972
- hsa-miR-6777-5p
- hsa-miR-140-5p
- hsa-miR-651-3p
- hsa-miR-1226-3p
- hsa-miR-377-5p
- hsa-miR-5197-5p
- hsa-miR-18a-3p
- hsa-miR-301b-3p
- hsa-miR-335-5p
- hsa-miR-3196
- hsa-miR-6871-3p
- hsa-miR-548x-5p
- hsa-miR-4736
- hsa-miR-6499-3p
- hsa-miR-3907
- hsa-miR-558
- hsa-miR-181d-5p
- hsa-miR-6820-5p
- hsa-miR-17-5p
- hsa-miR-3180

microRNA set: ectoderm development (GO:0007398)
